Organism: Homo sapiens
Source: CellMarker 2.0
Tissue: Breast
Condition: Breast Cancer

Marker genes (3):
- CD45RA: experiment (PMID 31408436)
- LEF1 (lymphoid enhancer binding factor 1): experiment (PMID 33958794)
- CCR7 (C-C motif chemokine receptor 7): experiment (PMID 31408436, 33958794)

Cell type: Naive T(Th0) cell, Breast, Breast Cancer
Cell Ontology: CL:0000898
Papers: Tumor infiltrating B-cells signal functional humoral immune responses in breast cancer. JCI insight 2019 (PMID 31408436) | A single-cell map of intratumoral changes during anti-PD1 treatment of patients with breast cancer. Nature medicine 2021 (PMID 33958794)
